Organism: Rattus norvegicus
Source: miEAA, miRWalk GO mature

microRNAs (1):
rno-miR-290

microRNA set: GO0001784 phosphotyrosine binding
